# Macrophage, Undefined, T-cell/histiocyte-rich large B-cell lymphoma (TCRLBCL)

Organism: Homo sapiens
Source: CellMarker 2.0
Tissue: Undefined
Condition: T-cell/histiocyte-rich large B-cell lymphoma (TCRLBCL)

Marker genes (1):
- CD68 (CD68 molecule): experiment (PMID 32871584)

Cell Ontology: CL:0000235
Papers: Spatial signatures identify immune escape via PD-1 as a defining feature of T-cell/histiocyte-rich large B-cell lymphoma. Blood 2020 (PMID 32871584)
